Gene list: regulation of cellular component organization (GO:0051128)
Species: Caenorhabditis elegans
Database: WormEnrichr library GO Biological Process 2018
Set type: genes annotated to a Gene Ontology biological process

Genes (36):
- vha-17 (V-type proton ATPase subunit e)
- daf-4 (Cell surface receptor daf-4;Serine/threonine-protein kinase receptor;receptor protein serine/threonine kinase)
- sem-5 (Sex muscle abnormal protein 5)
- cup-4 (Acetylcholine receptor-like protein cup-4)
- cup-5 (Polycystin cation channel PKD1/PKD2 domain-containing protein)
- unc-69 (Short coiled-coil protein;Short coiled-coil protein homolog)
- let-60 (Ras protein let-60)
- unc-104 (Kinesin-like protein unc-104)
- mkk-4 (MAP kinase kinase mkk-4)
- vha-1 (V-type proton ATPase 16 kDa proteolipid subunit c 1)
- rpm-1 (E3 ubiquitin-protein ligase rpm-1)
- sdpn-1 (SH3 domain-containing protein)
- syd-2 (Liprin-alpha)
- sqv-3 (Xylosylprotein 4-beta-galactosyltransferase)
- vha-12 (V-type proton ATPase subunit B 1)
- cima-1 (Major facilitator superfamily (MFS) profile domain-containing protein)
- dbl-1 (Protein dbl-1)
- soc-2 (Leucine-rich repeat protein soc-2)
- fos-1 (Transcription factor fos-1)
- unc-76 (MitMem_reg domain-containing protein;UNC-76)
- unc-41 (Putative stoned B-like protein)
- ced-3 (Cell death protein 3 subunit p17)
- ric-7 (CRAL-TRIO domain-containing protein;DUF1336 domain-containing protein;uncharacterized protein)
- ptp-2 (Tyrosine-protein phosphatase non-receptor type ptp-2)
- rfgp-1 (ADP-ribosylation factor GTPase-activating protein 1)
- tfg-1 (Protein tfg-1)
- egl-15 (Myoblast growth factor receptor egl-15;receptor protein-tyrosine kinase)
- sma-6 (Serine/threonine-protein kinase receptor sma-6)
- rab-21 (Ras-related protein Rab-21)
- dlk-1 (Mitogen-activated protein kinase kinase kinase dlk-1)
- pmk-3 (Mitogen-activated protein kinase pmk-3;mitogen-activated protein kinase)
- rab-5 (small monomeric GTPase)
- sel-5 (Serine/threonine-protein kinase sel-5)
- vps-34 (Phosphatidylinositol 3-kinase catalytic subunit type 3)
- ceh-28 (Homeobox protein ceh-28)
- ced-9 (Apoptosis regulator ced-9)
